Organism: Homo sapiens
Source: Harmonizome dataset PFOCR Pathway Figure Associations 2023
Set type: pathway

Genes (7):
CD44, BTK, HCK, SYK, LYN, FGR, ICAM1

Set: PMC2913455__F7
E-selectin-mediated slow rolling (Pathway Figure Optical Character Recognition, )
Study: PMC2913455
Link: https://pfocr.wikipathways.org/figures/PMC2913455__F7.html
